ESR1 (Homo sapiens): relations recorded in curated interaction databases (part 2 of 4)

ESR1 interacts with ESRRA (BioGRID/HPRD) [PMID 9058380, 9395481, 12522104, 23403292]; ESRRB (IntAct) [PMID 19755138]; ESYT1 (IntAct/BioGRID) [PMID 31527615]; ESYT2 (IntAct/BioGRID) [PMID 31527615]; ETV6 (IntAct/BioGRID) [PMID 31527615]; EVA1C (BIND) [PMID 15304487, 15345050, 16009131]; EWSR1 (IntAct/BioGRID) [PMID 21182205, 33731348]; EXD2 (IntAct/BioGRID) [PMID 31527615]; EXOC2 (IntAct/BioGRID) [PMID 31527615]; EXOSC1 (IntAct/BioGRID) [PMID 31527615]; EXOSC10 (IntAct/BioGRID) [PMID 21182205]; EXOSC2 (IntAct/BioGRID) [PMID 31527615]; EXOSC3 (IntAct/BioGRID) [PMID 31527615]; EXOSC4 (IntAct/BioGRID) [PMID 21182203, 31527615]; EXOSC5 (IntAct/BioGRID) [PMID 31527615]; EXOSC7 (IntAct/BioGRID) [PMID 31527615]; EXOSC8 (IntAct/BioGRID) [PMID 31527615]; EXOSC9 (IntAct/BioGRID) [PMID 31527615]; EXT1 (BIND) [PMID 15808510]; EZH2 (IntAct/BioGRID) [PMID 17502350, 31527615]; FAM110A (IntAct/BioGRID) [PMID 31527615]; FAM120C (IntAct/BioGRID) [PMID 31527615]; FAM131B (BioGRID) [PMID 31527615]; FAM133B (IntAct/BioGRID) [PMID 31527615]; FAM13A (HPRD) [PMID 11481323].
ESR1 interacts with FAM184A (IntAct/BioGRID) [PMID 31527615]; FAM234A (BIND) [PMID 15345050]; FAM76B (IntAct/BioGRID) [PMID 31527615]; FAM83B (IntAct/BioGRID) [PMID 31527615]; FAM83D (IntAct/BioGRID) [PMID 31527615]; FAM91A1 (IntAct/BioGRID) [PMID 31527615]; FAM98A (IntAct/BioGRID) [PMID 31527615]; FAR1 (IntAct/BioGRID) [PMID 31527615]; FARP1 (IntAct/BioGRID) [PMID 31527615]; FARP2 (IntAct/BioGRID) [PMID 31527615]; FARSA (IntAct/BioGRID) [PMID 20348541, 31527615]; FARSB (IntAct/BioGRID) [PMID 31527615]; FASN (IntAct) [PMID 25604459]; FBH1 (BioGRID) [PMID 20348541]; FBLL1 (IntAct/BioGRID) [PMID 31527615]; FBXL6 (IntAct/BioGRID) [PMID 31527615]; FBXO11 (IntAct/BioGRID) [PMID 31527615]; FBXO22 (BioGRID) [PMID 30418174]; FBXO28 (IntAct/BioGRID) [PMID 31527615]; FBXO45 (BioGRID) [PMID 26487511]; FBXO7 (BIND) [PMID 16009131]; FGD4 (IntAct/BioGRID) [PMID 31527615]; FGF4 (BIND) [PMID 15808510]; FGFR1 (BIND) [PMID 15808510]; FHIP1A (IntAct/BioGRID) [PMID 31527615].
ESR1 interacts with FHL1 (IntAct/BioGRID) [PMID 19401155, 22094188]; FHL2 (BIND/IntAct/BioGRID/HPRD) [PMID 15666801, 31527615]; FIP1L1 (BioGRID) [PMID 26487511]; FKBP3 (IntAct/BioGRID) [PMID 31527615]; FKBP4 (BioGRID) [PMID 9222609, 23403292]; FKBP5 (BioGRID) [PMID 9222609, 27483141]; FKBP8 (IntAct/BioGRID) [PMID 31527615]; FKBPL (BioGRID) [PMID 23912458]; FLG2 (BioGRID) [PMID 33731348]; FLI1 (BIND) [PMID 15808510]; FLII (BioGRID/HPRD) [PMID 14966289, 19720835]; FLNA (IntAct/BioGRID) [PMID 21182205, 25604459]; FLNB (IntAct/BioGRID) [PMID 21182205]; FLOT2 (IntAct/BioGRID) [PMID 34591612]; FLRT1 (BIND) [PMID 15808510]; FLYWCH1 (IntAct/BioGRID) [PMID 31527615]; FMO2 (IntAct) [PMID 7651415]; FMR1 (IntAct/BioGRID) [PMID 21182205, 33731348]; FNDC3B (IntAct/BioGRID) [PMID 31527615]; FOS (IntAct/BioGRID) [PMID 17317669, 25303530]; FOSL1 (BIND) [PMID 15808510]; FOSL2 (IntAct/BioGRID) [PMID 31527615]; FOXA1 (IntAct/BioGRID) [PMID 23403292, 25303530, 27926873, 28336670]; FOXJ3 (IntAct/BioGRID) [PMID 31527615]; FOXK1 (IntAct/BioGRID) [PMID 31527615].
ESR1 interacts with FOXK2 (IntAct/BioGRID) [PMID 25740706, 31527615]; FOXO1 (IntAct/BioGRID/HPRD) [PMID 11353774, 11435445, 22266855]; FOXO3 (IntAct/HPRD) [PMID 11435445, 18312651]; FOXO4 (BioGRID/HPRD) [PMID 11435445]; FRG1 (IntAct/BioGRID) [PMID 31527615]; FTSJ3 (IntAct/BioGRID) [PMID 21182205, 33731348]; FUBP1 (BioGRID) [PMID 20348541]; FUS (IntAct/BioGRID) [PMID 21182205, 23403292, 33731348]; FUT8 (IntAct/BioGRID) [PMID 31527615]; FXR1 (BioGRID) [PMID 33731348]; FYTTD1 (IntAct/BioGRID) [PMID 31527615]; G3BP1 (IntAct/BioGRID) [PMID 21182205, 33731348]; G3BP2 (IntAct/BioGRID) [PMID 21182205, 33731348]; G6PD (BioGRID) [PMID 33731348]; GABPA (IntAct/BioGRID) [PMID 31527615]; GADD45A (BioGRID) [PMID 10872826]; GADD45B (HPRD) [PMID 10872826]; GADD45G (BioGRID/HPRD) [PMID 10872826]; GAL (BIND) [PMID 15808510]; GAL3ST1 (BIND) [PMID 16009131]; GALK1 (IntAct) [PMID 25604459]; GALNT3 (IntAct/BioGRID) [PMID 31527615]; GAPDH (IntAct/BioGRID) [PMID 21182205, 33069770, 33731348]; GART (BIND) [PMID 15304487, 15345050, 16009131]; GATA3 (IntAct/BioGRID) [PMID 23403292, 25303530, 26153859].
ESR1 interacts with GATAD1 (IntAct/BioGRID) [PMID 31527615]; GATAD2B (IntAct/BioGRID) [PMID 31527615]; GBP1 (IntAct/BioGRID) [PMID 28514442, 33961781]; GCN1 (BioGRID) [PMID 26487511]; GDA (BioGRID) [PMID 33961781]; GEMIN2 (IntAct/BioGRID) [PMID 31527615]; GEMIN4 (IntAct/BioGRID) [PMID 31527615]; GEMIN5 (IntAct/BioGRID) [PMID 31527615]; GET1 (BIND) [PMID 15304487, 15345050, 16009131]; GGCX (IntAct/BioGRID) [PMID 31527615]; GGNBP2 (BIND/IntAct/BioGRID) [PMID 15304487, 31527615]; GIPC1 (IntAct/BioGRID) [PMID 31527615]; GIPC2 (IntAct/BioGRID) [PMID 31527615]; GLB1 (IntAct/BioGRID) [PMID 34591612]; GLCE (IntAct/BioGRID) [PMID 25640309]; GLG1 (IntAct/BioGRID) [PMID 31527615]; GLYR1 (IntAct/BioGRID) [PMID 21182205, 33731348]; GMPPA (BIND) [PMID 15345050]; GNA11 (IntAct/BioGRID) [PMID 31527615]; GNAI1 (BioGRID/HPRD) [PMID 11369763, 22230296]; GNAI2 (BioGRID) [PMID 22230296]; GNAI3 (BioGRID) [PMID 22230296]; GNB1 (IntAct/BioGRID) [PMID 21182205, 26487511]; GNB2 (IntAct/BioGRID) [PMID 21182205, 26487511]; GNB4 (IntAct/BioGRID) [PMID 21182205, 26487511].
ESR1 interacts with GNL2 (IntAct/BioGRID) [PMID 21182205, 31527615]; GNL3 (IntAct/BioGRID) [PMID 21182205, 31527615]; GNL3L (IntAct/BioGRID) [PMID 31527615]; GOLGA2 (IntAct/BioGRID) [PMID 21182205]; GOLGB1 (IntAct/BioGRID) [PMID 31527615]; GOLIM4 (IntAct/BioGRID) [PMID 31527615]; GON4L (IntAct/BioGRID) [PMID 31527615]; GORAB (IntAct/BioGRID) [PMID 31527615]; GORASP2 (IntAct/BioGRID) [PMID 31527615]; GOSR1 (IntAct/BioGRID) [PMID 31527615]; GPATCH4 (IntAct/BioGRID) [PMID 31527615]; GPATCH8 (IntAct/BioGRID) [PMID 31527615]; GPBP1L1 (IntAct/BioGRID) [PMID 31527615]; GPER1 (BioGRID) [PMID 33069770]; GPR89A (BioGRID) [PMID 31527615]; GPR89B (IntAct/BioGRID) [PMID 31527615]; GPRC5C (IntAct/BioGRID) [PMID 31527615]; GPS1 (BIND) [PMID 16009131]; GRB2 (HPRD) [PMID 15173068]; GREB1 (BioGRID) [PMID 23403292, 33731348]; GREB1L (IntAct/BioGRID) [PMID 23403292, 31527615, 33731348]; GRHL2 (IntAct/BioGRID) [PMID 23403292, 26153859]; GRIP1 (IntAct/BioGRID/HPRD) [PMID 9773983, 11477071, 17545996, 17932106]; GRSF1 (IntAct/BioGRID) [PMID 31527615]; GRWD1 (IntAct/BioGRID) [PMID 20348541, 31527615].
ESR1 interacts with GSG1 (IntAct) [PMID 26153859]; GSN (IntAct/BioGRID) [PMID 20308691, 21182205, 25604459]; GSTM3 (IntAct/BioGRID) [PMID 23576398, 31527615]; GSTP1 (BIND) [PMID 15808510]; GTF2B (BioGRID/HPRD) [PMID 7641693, 9259327]; GTF2E2 (BIND/IntAct/BioGRID) [PMID 15808510, 31527615]; GTF2F1 (IntAct/BioGRID) [PMID 31527615]; GTF2F2 (IntAct/BioGRID) [PMID 31527615]; GTF2H1 (BIND/IntAct/BioGRID/HPRD) [PMID 10949034, 15808510, 31527615]; GTF2H2 (BioGRID) [PMID 31527615]; GTF2H2C (IntAct/BioGRID) [PMID 31527615]; GTF2H2C_2 (IntAct/BioGRID) [PMID 31527615]; GTF2H3 (IntAct/BioGRID) [PMID 31527615]; GTF2H4 (IntAct/BioGRID) [PMID 31527615]; GTF2I (BioGRID) [PMID 23403292]; GTF3C2 (IntAct/BioGRID) [PMID 31527615]; GTPBP10 (IntAct/BioGRID) [PMID 31527615]; GTPBP4 (IntAct/BioGRID) [PMID 21182205, 33731348]; GTPBP6 (IntAct/BioGRID) [PMID 31527615]; GUF1 (IntAct/BioGRID) [PMID 31527615]; GYPC (BIND) [PMID 15345050]; GZF1 (IntAct/BioGRID) [PMID 31527615]; H1-10 (BioGRID) [PMID 33731348]; H1-2 (BioGRID) [PMID 33731348]; H2AC14 (IntAct/BioGRID) [PMID 31527615].
ESR1 interacts with H2AC20 (BioGRID) [PMID 20348541]; H2AX (IntAct/BioGRID) [PMID 21182205]; H2AZ1 (BioGRID) [PMID 33731348]; H2AZ2 (IntAct/BioGRID) [PMID 31527615]; H2BC10 (BioGRID) [PMID 20348541]; H2BC13 (IntAct/BioGRID) [PMID 31527615]; H2BC21 (IntAct/BioGRID) [PMID 31527615]; H2BC4 (BioGRID) [PMID 20348541]; H2BC5 (BioGRID) [PMID 20348541]; H2BC6 (BioGRID) [PMID 20348541]; H2BC7 (BioGRID) [PMID 20348541]; H2BC8 (BioGRID) [PMID 20348541]; H3-3A (BioGRID) [PMID 20348541]; H3-3B (BioGRID) [PMID 20348541]; H3C1 (IntAct/BioGRID) [PMID 23403292, 31527615]; H3C10 (IntAct/BioGRID) [PMID 23403292, 31527615]; H3C11 (IntAct/BioGRID) [PMID 23403292, 31527615]; H3C12 (IntAct/BioGRID) [PMID 23403292, 31527615]; H3C13 (IntAct/BioGRID) [PMID 31527615]; H3C14 (IntAct/BioGRID) [PMID 31527615]; H3C15 (IntAct/BioGRID) [PMID 31527615]; H3C2 (IntAct/BioGRID) [PMID 23403292, 31527615]; H3C3 (IntAct/BioGRID) [PMID 23403292, 31527615]; H3C4 (IntAct/BioGRID) [PMID 23403292, 31527615]; H3C6 (IntAct/BioGRID) [PMID 23403292, 31527615].
ESR1 interacts with H3C7 (IntAct/BioGRID) [PMID 23403292, 31527615]; H3C8 (IntAct/BioGRID) [PMID 23403292, 31527615]; HABP4 (IntAct/BioGRID) [PMID 31527615]; HACD2 (IntAct/BioGRID) [PMID 31527615]; HACD3 (IntAct/BioGRID) [PMID 21182205]; HADHA (BioGRID) [PMID 33731348]; HAGH (IntAct/BioGRID) [PMID 35140242]; HARS2 (IntAct/BioGRID) [PMID 31527615]; HAT1 (BioGRID) [PMID 23403292]; HAX1 (IntAct) [PMID 21217774]; HBB (BIND/BioGRID) [PMID 15808510, 23403292]; HBE1 (BIND) [PMID 15808510]; HBP1 (IntAct/BioGRID) [PMID 25640309]; HBS1L (IntAct/BioGRID) [PMID 31527615]; HCFC2 (IntAct/BioGRID) [PMID 31527615]; HDAC1 (BIND/IntAct/BioGRID) [PMID 14506733, 14722073, 15140878, 15557281, 17312152, 21182205 and 3 more]; HDAC2 (IntAct/BioGRID) [PMID 17312152, 21182205, 23403292]; HDAC3 (IntAct/BioGRID) [PMID 14722073, 16469706, 20348541, 26487511, 31527615]; HDAC4 (BioGRID) [PMID 16051668, 19893013]; HDAC5 (BioGRID) [PMID 19893013]; HDAC7 (BioGRID) [PMID 19917725]; HDAC9 (BioGRID) [PMID 19893013]; HDGFL2 (IntAct/BioGRID) [PMID 31527615]; HDLBP (IntAct/BioGRID) [PMID 20348541, 31527615]; HEATR1 (IntAct/BioGRID) [PMID 31527615].
ESR1 interacts with HEATR5B (IntAct/BioGRID) [PMID 31527615]; HEATR6 (BIND) [PMID 9774463]; HECTD1 (BioGRID) [PMID 26166704, 26389696]; HELZ (IntAct/BioGRID) [PMID 31527615]; HELZ2 (IntAct/BioGRID) [PMID 31527615]; HERC2 (IntAct/BioGRID) [PMID 31527615]; HERPUD1 (BIND) [PMID 15808510]; HEXIM1 (BIND/IntAct/BioGRID/HPRD) [PMID 15940264, 16603732, 31527615]; HEY1 (BIND) [PMID 15808510]; HIF1A (IntAct/BioGRID) [PMID 15695373, 18509053, 21182205]; HIP1 (IntAct/BioGRID) [PMID 31527615]; HIP1R (IntAct/BioGRID) [PMID 31527615, 34591612]; HIRA (IntAct/BioGRID) [PMID 31527615]; HLA-G (IntAct/BioGRID) [PMID 31527615]; HLTF (IntAct/BioGRID) [PMID 31527615]; HMCES (BioGRID) [PMID 23403292]; HMG20A (IntAct/BioGRID) [PMID 31527615]; HMG20B (IntAct/BioGRID) [PMID 31527615]; HMGN1 (BIND) [PMID 15304487, 15345050, 16009131]; HMGN2 (BioGRID) [PMID 23403292]; HMGXB4 (IntAct/BioGRID) [PMID 31527615]; HMMR (IntAct/BioGRID) [PMID 31527615]; HMOX1 (BIND) [PMID 16009131]; HNF4A (HPRD) [PMID 9717844]; HNRNPA0 (IntAct/BioGRID) [PMID 21182205].
ESR1 interacts with HNRNPA1 (IntAct/BioGRID) [PMID 20348541, 21182205]; HNRNPA1L2 (IntAct/BioGRID) [PMID 21182205]; HNRNPA2B1 (IntAct/BioGRID) [PMID 20348541, 21182205]; HNRNPA3 (IntAct/BioGRID) [PMID 21182205]; HNRNPAB (IntAct/BioGRID) [PMID 21182205]; HNRNPC (BioGRID) [PMID 20348541]; HNRNPD (IntAct/BioGRID) [PMID 20348541, 21182205]; HNRNPF (IntAct/BioGRID) [PMID 21182205]; HNRNPH2 (BioGRID) [PMID 23403292, 26487511]; HNRNPK (IntAct/BioGRID) [PMID 21182205]; HNRNPLL (IntAct/BioGRID) [PMID 31527615]; HNRNPM (IntAct/BioGRID) [PMID 21182205]; HNRNPR (IntAct/BioGRID) [PMID 21182205]; HNRNPU (IntAct) [PMID 21182205]; HNRNPUL1 (IntAct/BioGRID) [PMID 21182205, 23403292]; HNRNPUL2 (BioGRID) [PMID 23403292]; HOMER3 (IntAct/BioGRID) [PMID 31527615]; HOXA3 (BioGRID) [PMID 31527615]; HOXC10 (BioGRID) [PMID 26487511]; HOXD9 (BioGRID) [PMID 26487511]; HP1BP3 (BioGRID) [PMID 33731348]; HPCAL1 (IntAct/BioGRID) [PMID 21182205]; HRNR (BioGRID) [PMID 33731348]; HSD17B10 (IntAct/BioGRID) [PMID 31527615, 33731348]; HSP90AA1 (BIND/BioGRID/HPRD) [PMID 9115298, 9151675, 9222609, 11911945, 12962497, 15538384 and 9 more].
ESR1 interacts with HSP90AB1 (IntAct/BioGRID/HPRD) [PMID 11795466, 22939624, 27483141, 36279628]; HSP90AB2P (IntAct/BioGRID) [PMID 31527615]; HSP90B1 (BioGRID) [PMID 20348541]; HSPA1A (IntAct/BioGRID) [PMID 21182205, 27483141]; HSPA1B (IntAct/BioGRID) [PMID 21182205, 27483141]; HSPA1L (IntAct/BioGRID) [PMID 21182205]; HSPA2 (BioGRID) [PMID 27483141]; HSPA4 (BioGRID/HPRD) [PMID 9222609, 15538384, 15556606, 20348541, 21503962, 27483141]; HSPA4L (BioGRID) [PMID 27483141]; HSPA5 (IntAct/BioGRID) [PMID 21182205, 27483141]; HSPA6 (IntAct/BioGRID) [PMID 27483141, 31527615]; HSPA7 (BioGRID) [PMID 27483141]; HSPA8 (IntAct/BioGRID) [PMID 9774640, 15538384, 16037132, 20308691, 21182203, 21182205 and 1 more]; HSPA9 (IntAct/BioGRID) [PMID 21182205, 27483141]; HSPB1 (BioGRID) [PMID 20348541, 23576398]; HSPB8 (BioGRID) [PMID 27483141]; HSPD1 (IntAct/BioGRID) [PMID 21182205, 26389696]; HSPE1 (BioGRID) [PMID 27483141]; HSPH1 (IntAct/BioGRID) [PMID 27483141, 31527615]; HUWE1 (IntAct) [PMID 25604459]; HYOU1 (IntAct) [PMID 25604459]; IARS1 (IntAct) [PMID 25604459]; ICE1 (IntAct/BioGRID) [PMID 31527615]; IFNAR1 (BIND) [PMID 15304487, 15345050, 16009131]; IFNGR2 (BIND) [PMID 15304487, 15345050, 16009131].
ESR1 interacts with IFRD1 (IntAct/BioGRID) [PMID 31527615]; IFRD2 (IntAct/BioGRID) [PMID 31527615]; IGF1R (BioGRID/HPRD) [PMID 10749889, 14764897, 16113100, 24051437, 26348925, 28555617]; IGF2 (BIND) [PMID 15808510]; IGF2-AS (BIND) [PMID 15808510]; IGFBP2 (BIND) [PMID 15345050]; IGFBP5 (IntAct/BioGRID) [PMID 31527615]; IGHMBP2 (IntAct/BioGRID) [PMID 31527615]; IK (IntAct/BioGRID) [PMID 31527615]; IKBKE (BioGRID) [PMID 26186972]; IL10RB (BIND) [PMID 15304487, 15345050, 16009131]; IL1B (BIND) [PMID 15345050]; IL25 (IntAct) [PMID 21182203]; ILF2 (IntAct/BioGRID) [PMID 21182205, 23403292, 33731348]; ILF3 (IntAct/BioGRID) [PMID 20348541, 21182205, 33731348]; ILVBL (IntAct/BioGRID) [PMID 31527615]; IMMT (IntAct/BioGRID) [PMID 31527615, 33731348]; IMP3 (IntAct/BioGRID) [PMID 31527615]; IMP4 (IntAct/BioGRID) [PMID 31527615]; IMPDH1 (IntAct/BioGRID) [PMID 31527615]; IMPDH2 (IntAct/BioGRID) [PMID 25604459, 31527615]; ING1 (BioGRID) [PMID 14630091]; ING3 (IntAct/BioGRID) [PMID 31527615]; INO80 (IntAct/BioGRID) [PMID 31527615]; INO80B (IntAct/BioGRID) [PMID 31527615].
ESR1 interacts with INO80D (IntAct/BioGRID) [PMID 31527615]; INO80E (IntAct/BioGRID) [PMID 31527615]; INTS1 (IntAct/BioGRID) [PMID 21182205, 31527615]; INTS10 (IntAct/BioGRID) [PMID 31527615]; INTS11 (IntAct/BioGRID) [PMID 31527615]; INTS12 (IntAct/BioGRID) [PMID 31527615]; INTS13 (IntAct/BioGRID) [PMID 31527615]; INTS15 (IntAct/BioGRID) [PMID 31527615]; INTS2 (IntAct/BioGRID) [PMID 31527615]; INTS5 (IntAct/BioGRID) [PMID 31527615]; INTS6 (IntAct/BioGRID) [PMID 31527615]; INTS7 (IntAct/BioGRID) [PMID 31527615]; INTS8 (IntAct/BioGRID) [PMID 31527615]; INTS9 (IntAct/BioGRID) [PMID 31527615]; IPMK (IntAct/BioGRID) [PMID 31527615]; IPO4 (IntAct/BioGRID) [PMID 31527615]; IQGAP1 (IntAct/BioGRID) [PMID 21182205, 31527615]; IQGAP3 (IntAct/BioGRID) [PMID 31527615]; IRF2BP2 (BioGRID) [PMID 23403292]; IRS1 (BioGRID) [PMID 12821935]; IRS2 (BioGRID) [PMID 12821935]; ISG20L2 (IntAct/BioGRID) [PMID 31527615]; ISL1 (BioGRID/HPRD) [PMID 11043578]; IST1 (IntAct/BioGRID) [PMID 31527615]; ITGAX (BIND) [PMID 15345050].
ESR1 interacts with ITGB3BP (HPRD) [PMID 15254226]; ITM2B (IntAct/BioGRID) [PMID 31527615]; ITPR3 (IntAct/BioGRID) [PMID 34591612]; ITPRID2 (IntAct/BioGRID) [PMID 31527615, 34591612]; ITSN1 (BIND) [PMID 15304487, 15345050, 16009131]; ITSN2 (IntAct/BioGRID) [PMID 31527615]; IWS1 (IntAct/BioGRID) [PMID 31527615]; JAK1 (BioGRID) [PMID 33731348]; JARID2 (IntAct/BioGRID) [PMID 31527615]; JMJD6 (IntAct) [PMID 24498420]; JUN (BIND/BioGRID/HPRD) [PMID 11477071, 17317669, 23747343]; JUNB (BIND/IntAct/BioGRID/HPRD) [PMID 11477071, 31527615]; JUND (HPRD) [PMID 11477071]; JUP (IntAct/BioGRID) [PMID 21182205]; KANK2 (IntAct/BioGRID) [PMID 31527615]; KARS1 (BioGRID) [PMID 20348541]; KAT2A (IntAct/BioGRID) [PMID 31527615]; KAT5 (IntAct/DIP/BioGRID/HPRD) [PMID 11591700, 16260778, 17418098, 22081016, 31527615]; KAT6A (BioGRID) [PMID 17697320]; KAT8 (IntAct/BioGRID) [PMID 31527615]; KATNAL2 (IntAct/BioGRID) [PMID 25604459, 31527615]; KCNJ12 (BIND) [PMID 15304487]; KCNJ15 (BIND) [PMID 15304487, 15345050, 16009131]; KCTD17 (BioGRID) [PMID 33731348]; KCTD2 (BioGRID) [PMID 33731348].
ESR1 interacts with KCTD3 (IntAct/BioGRID) [PMID 31527615]; KCTD5 (BioGRID) [PMID 33731348]; KDELR1 (IntAct/BioGRID) [PMID 31527615]; KDELR2 (BioGRID) [PMID 33731348]; KDM1A (IntAct/BioGRID) [PMID 17289570, 23403292, 31527615]; KDM1B (IntAct/BioGRID) [PMID 31527615]; KDM2A (BioGRID) [PMID 30118678]; KDM2B (IntAct/BioGRID) [PMID 31527615]; KDM4B (BioGRID) [PMID 21502505, 30418174]; KDM5A (BIND/IntAct/BioGRID/HPRD) [PMID 11358960, 31527615]; KDM6B (IntAct) [PMID 21841772]; KHDRBS1 (IntAct/BioGRID) [PMID 21182205, 33731348]; KHSRP (BioGRID) [PMID 23403292]; KIAA1671 (IntAct/BioGRID) [PMID 31527615, 34591612]; KIAA2013 (IntAct/BioGRID) [PMID 31527615]; KIDINS220 (IntAct/BioGRID) [PMID 31527615]; KIF11 (BioGRID) [PMID 33731348]; KIF14 (IntAct/BioGRID) [PMID 31527615]; KIF1A (IntAct/BioGRID/HPRD) [PMID 15604093, 31527615]; KIF20B (IntAct/BioGRID) [PMID 31527615]; KIF22 (IntAct/BioGRID) [PMID 31527615]; KIF2A (IntAct/BioGRID) [PMID 31527615]; KIF2C (IntAct/BioGRID) [PMID 31527615]; KIF4A (IntAct/BioGRID) [PMID 31527615]; KIFC1 (IntAct/BioGRID) [PMID 31527615].
ESR1 interacts with KLF4 (IntAct/BioGRID) [PMID 23403292, 31527615]; KLF5 (BioGRID) [PMID 19569049]; KLK5 (IntAct/BioGRID) [PMID 25640309]; KLK9 (IntAct/BioGRID) [PMID 25640309]; KMT2A (IntAct/BioGRID) [PMID 31527615]; KMT2B (IntAct/BioGRID) [PMID 31527615]; KMT2C (IntAct/BioGRID) [PMID 31527615]; KMT2D (IntAct/BioGRID/HPRD) [PMID 16603732, 21502505, 28336670]; KMT5B (BioGRID) [PMID 24101509]; KNOP1 (IntAct/BioGRID) [PMID 31527615]; KPLCE (BioGRID) [PMID 33731348]; KPNA1 (IntAct/BioGRID) [PMID 31527615]; KPNA2 (BioGRID) [PMID 33731348]; KPNA3 (IntAct/BioGRID) [PMID 31527615]; KPNA4 (IntAct/BioGRID) [PMID 31527615]; KRR1 (IntAct/BioGRID) [PMID 31527615]; KRT1 (BioGRID) [PMID 23576398]; KRT10 (BioGRID) [PMID 20348541]; KRT13 (IntAct/BioGRID) [PMID 23403292, 25604459]; KRT15 (IntAct) [PMID 25604459]; KRT18 (BioGRID) [PMID 20348541]; KRT19 (BioGRID) [PMID 20348541]; KRT35 (IntAct) [PMID 25604459]; KRT37 (IntAct) [PMID 25604459]; KRT4 (IntAct) [PMID 25604459].
ESR1 interacts with KRT77 (BioGRID) [PMID 23403292]; KRT78 (IntAct) [PMID 25604459]; KRT79 (IntAct) [PMID 25604459]; KRT8 (BioGRID) [PMID 20348541]; KRT9 (BioGRID) [PMID 1371278]; KRTAP6-3 (BIND) [PMID 15304487, 15345050, 16009131]; KTN1 (IntAct/BioGRID) [PMID 31527615]; LACTB (IntAct) [PMID 21182205]; LAMA5 (IntAct/BioGRID) [PMID 31527615]; LAMB2 (IntAct/BioGRID) [PMID 31527615]; LAMB3 (IntAct/BioGRID) [PMID 34591612]; LAMC2 (IntAct/BioGRID) [PMID 34591612]; LAMP2 (IntAct/BioGRID) [PMID 31527615]; LAMTOR1 (IntAct/BioGRID) [PMID 31527615]; LANCL1 (IntAct) [PMID 25604459]; LAPTM4A (BIND) [PMID 15345050]; LARP1 (IntAct/BioGRID) [PMID 21182205, 33731348]; LARP4 (IntAct) [PMID 21182205]; LARP4B (IntAct/BioGRID) [PMID 31527615]; LARP7 (IntAct/BioGRID) [PMID 31527615]; LARS1 (IntAct/BioGRID) [PMID 20348541, 25604459]; LAS1L (IntAct/BioGRID) [PMID 31527615]; LATS1 (IntAct/BioGRID) [PMID 28068668]; LCA5L (BIND) [PMID 15304487, 15345050, 16009131]; LCE1C (BioGRID) [PMID 33731348].
ESR1 interacts with LCE2B (BioGRID) [PMID 33731348]; LCK (HPRD) [PMID 7539106]; LCOR (BioGRID) [PMID 12535528]; LDB1 (BioGRID/HPRD) [PMID 19117995]; LEMD3 (IntAct/BioGRID) [PMID 31527615]; LENG8 (IntAct/BioGRID) [PMID 31527615]; LGALS3 (IntAct/BioGRID) [PMID 23403292, 31527615]; LGALS7 (IntAct/BioGRID) [PMID 21182205]; LGALS7B (IntAct/BioGRID) [PMID 21182205]; LGALS8 (IntAct/BioGRID) [PMID 31527615]; LIAT1 (IntAct) [PMID 32814053]; LIMA1 (BioGRID) [PMID 33731348]; LIMCH1 (IntAct/BioGRID) [PMID 31527615]; LIMS1 (BIND) [PMID 15345050]; LIN7C (IntAct/BioGRID) [PMID 31527615]; LIN9 (IntAct/BioGRID) [PMID 31527615]; LINC00312 (IntAct/HPRD) [PMID 15474036]; LINC00479 (BIND) [PMID 15304487, 15345050, 16009131]; LINC02910 (IntAct) [PMID 25604459]; LLPH (IntAct/BioGRID) [PMID 31527615]; LMAN2L (IntAct/BioGRID) [PMID 31527615]; LMNA (BioGRID) [PMID 33731348]; LMNB1 (BioGRID) [PMID 33731348]; LMO1 (BIND) [PMID 15808510]; LMO4 (BioGRID) [PMID 16288053].
ESR1 interacts with LMTK3 (IntAct) [PMID 21602804]; LNPEP (IntAct/BioGRID) [PMID 31527615]; LONP2 (IntAct/BioGRID) [PMID 31527615]; LOXL4 (IntAct/BioGRID) [PMID 34591612]; LPCAT1 (IntAct) [PMID 25604459]; LRCH3 (IntAct/BioGRID) [PMID 31527615]; LRCH4 (IntAct/BioGRID) [PMID 31527615]; LRIF1 (BioGRID) [PMID 17455211]; LRP1B (BIND) [PMID 15345050]; LRPPRC (BioGRID) [PMID 33731348]; LRRC47 (BioGRID) [PMID 33731348]; LRRFIP1 (IntAct) [PMID 25604459]; LRWD1 (IntAct/BioGRID) [PMID 31527615]; LSG1 (IntAct/BioGRID) [PMID 31527615]; LSM11 (IntAct/BioGRID) [PMID 31527615]; LSM12 (IntAct/BioGRID) [PMID 31527615]; LSM14A (IntAct/BioGRID) [PMID 31527615]; LSM14B (IntAct/BioGRID) [PMID 31527615]; LSM3 (IntAct/BioGRID) [PMID 31527615]; LSR (IntAct/BioGRID) [PMID 31527615]; LTBP1 (IntAct/BioGRID) [PMID 34591612]; LTN1 (IntAct/BioGRID) [PMID 31527615]; LUC7L (BIND) [PMID 15345050]; LUC7L2 (BioGRID) [PMID 33731348]; LUC7L3 (IntAct/BioGRID) [PMID 21182205].
ESR1 interacts with LUZP1 (IntAct/BioGRID) [PMID 31527615]; LUZP2 (IntAct) [PMID 21182205]; LYAR (IntAct/BioGRID) [PMID 21182205, 31527615, 33731348]; LYZ (IntAct) [PMID 21182203]; LZTS2 (IntAct/BioGRID) [PMID 31527615]; MACC1 (IntAct/BioGRID) [PMID 31527615]; MACF1 (IntAct/BioGRID) [PMID 31527615, 34591612]; MACO1 (IntAct/BioGRID) [PMID 31527615]; MACROD1 (IntAct) [PMID 17914104, 20035625]; MAGED1 (IntAct/BioGRID) [PMID 31527615]; MAGED2 (BioGRID) [PMID 33731348]; MAGOH (IntAct/BioGRID) [PMID 31527615]; MAGT1 (IntAct/BioGRID) [PMID 31527615]; MAK16 (IntAct/BioGRID) [PMID 31527615]; MAML1 (IntAct/BioGRID) [PMID 31527615]; MAML2 (BioGRID) [PMID 31527615]; MAN1A2 (IntAct/BioGRID) [PMID 31527615]; MAN1B1 (IntAct/BioGRID) [PMID 31527615]; MAN2A1 (IntAct/BioGRID) [PMID 31527615]; MAP3K1 (IntAct) [PMID 15556606]; MAP3K20 (IntAct/BioGRID) [PMID 31527615]; MAP4 (IntAct/BioGRID) [PMID 31527615, 33731348]; MAP7 (IntAct/BioGRID) [PMID 31527615, 33731348]; MAP7D1 (IntAct/BioGRID) [PMID 31527615]; MAPK1 (BioGRID/HPRD) [PMID 7495695, 11358671, 12093745].
ESR1 interacts with MAPK14 (HPRD) [PMID 12138194]; MAPK3 (HPRD) [PMID 12118371]; MAPKAP1 (IntAct/BioGRID) [PMID 31527615]; MAPKAPK2 (IntAct/BioGRID) [PMID 21182205]; MARCKS (IntAct/BioGRID) [PMID 31527615]; MARCKSL1 (IntAct/BioGRID) [PMID 31527615]; MARK2 (IntAct/BioGRID) [PMID 31527615]; MARK3 (IntAct/BioGRID) [PMID 31527615]; MARS1 (IntAct/BioGRID) [PMID 20348541, 25604459, 31527615]; MATR3 (BioGRID) [PMID 33731348]; MAZ (IntAct/BioGRID) [PMID 31527615]; MBD1 (IntAct/BioGRID) [PMID 31527615]; MBD2 (IntAct/BioGRID) [PMID 20300195, 31527615]; MBD3 (IntAct/BioGRID) [PMID 31527615]; MBD4 (IntAct/BioGRID) [PMID 31527615]; MBOAT7 (IntAct/BioGRID) [PMID 31527615]; MCAT (IntAct/BioGRID) [PMID 31527615]; MCM2 (IntAct) [PMID 25604459]; MCM3 (BioGRID) [PMID 23403292, 33731348]; MCM4 (BioGRID) [PMID 23403292]; MCM5 (IntAct/BioGRID) [PMID 23403292, 31527615, 33731348]; MCM7 (BioGRID) [PMID 23403292]; MCRS1 (IntAct/BioGRID) [PMID 31527615]; MDC1 (IntAct/BioGRID) [PMID 31527615]; MDM2 (BIND/IntAct/BioGRID/HPRD) [PMID 10766163, 11178989, 12897156, 17545634, 31012223].
ESR1 interacts with MDN1 (IntAct/BioGRID) [PMID 31527615]; MECP2 (BIND/IntAct/BioGRID) [PMID 15870696, 31527615]; MED1 (BIND/IntAct/BioGRID/HPRD) [PMID 9653119, 10760302, 10770935, 11867769, 12738788, 15886699 and 2 more]; MED10 (BioGRID) [PMID 11867769]; MED12 (IntAct/BioGRID) [PMID 11867769, 26487511, 31527615]; MED13 (BIND/IntAct/BioGRID) [PMID 11867769, 15304487, 31527615]; MED14 (IntAct/BioGRID) [PMID 10770935, 11867769, 31527615]; MED15 (IntAct/BioGRID) [PMID 31527615]; MED16 (IntAct/BioGRID) [PMID 11867769, 31527615]; MED17 (IntAct/BioGRID) [PMID 11867769, 21182203]; MED19 (IntAct/BioGRID) [PMID 31527615]; MED20 (IntAct/BioGRID) [PMID 11867769, 31527615]; MED21 (BioGRID) [PMID 11867769]; MED23 (IntAct/BioGRID) [PMID 11867769, 31527615]; MED24 (IntAct/BioGRID/HPRD) [PMID 9653119, 11867769, 31527615]; MED25 (IntAct/BioGRID) [PMID 17641689, 24960263, 31527615]; MED27 (IntAct/BioGRID) [PMID 20348541, 31527615]; MED30 (IntAct) [PMID 21182203]; MED4 (IntAct/BioGRID) [PMID 21182203, 31527615]; MED6 (IntAct/BioGRID) [PMID 11867769, 31527615]; MED7 (BioGRID) [PMID 11867769]; MED8 (IntAct/BioGRID) [PMID 31527615]; MED9 (BioGRID) [PMID 26487511]; MEIS1 (BIND) [PMID 15345050]; MEN1 (BIND/IntAct/BioGRID) [PMID 15808510, 16651450, 31527615].
ESR1 interacts with MEST (IntAct/BioGRID) [PMID 31527615]; METAP1 (IntAct/BioGRID) [PMID 31527615]; METTL14 (IntAct/BioGRID) [PMID 31527615]; METTL18 (IntAct/BioGRID) [PMID 31527615]; METTL3 (IntAct/BioGRID) [PMID 31527615]; MFF (IntAct/BioGRID) [PMID 31527615]; MGAT1 (IntAct/BioGRID) [PMID 31527615]; MGMT (BioGRID) [PMID 11564893]; MICALL2 (IntAct/BioGRID) [PMID 31527615]; MICU1 (IntAct/BioGRID) [PMID 31527615]; MICU2 (IntAct/BioGRID) [PMID 31527615]; MID1IP1 (IntAct/BioGRID) [PMID 35140242]; MIDEAS (IntAct/BioGRID) [PMID 21182205, 33731348]; MIF (BioGRID) [PMID 23403292]; MINDY1 (BioGRID) [PMID 34645792]; MINK1 (IntAct/BioGRID) [PMID 31527615]; MIOS (IntAct/BioGRID) [PMID 31527615]; MIS18A (BIND) [PMID 15304487, 15345050, 16009131]; MKI67 (IntAct/BioGRID) [PMID 21182205]; MKNK2 (HPRD) [PMID 11013076]; MKRN1 (IntAct/BioGRID) [PMID 31527615]; MLEC (IntAct/BioGRID) [PMID 31527615]; MLH1 (IntAct/BioGRID) [PMID 31527615]; MLLT1 (IntAct/BioGRID) [PMID 31527615]; MMP1 (BIND) [PMID 15808510].
ESR1 interacts with MMP2 (BIND) [PMID 15345050]; MMS19 (BioGRID/HPRD) [PMID 11279242]; MNAT1 (IntAct/BioGRID/HPRD) [PMID 12527756, 31527615]; MOB2 (BioGRID) [PMID 33731348]; MOGS (BioGRID) [PMID 33731348]; MORC2 (BIND/IntAct/BioGRID) [PMID 16009131, 31527615]; MORF4L1 (IntAct/BioGRID) [PMID 31527615]; MORF4L2 (IntAct/BioGRID) [PMID 31527615]; MOV10 (IntAct/BioGRID) [PMID 31527615, 33731348]; MPDZ (IntAct/BioGRID) [PMID 31527615]; MPG (BIND/IntAct/BioGRID/HPRD) [PMID 14761960, 15345050, 31527615]; MPHOSPH10 (IntAct/BioGRID) [PMID 31527615]; MPHOSPH6 (IntAct/BioGRID) [PMID 31527615]; MPHOSPH8 (IntAct/BioGRID) [PMID 31527615]; MPP7 (IntAct/BioGRID) [PMID 31527615]; MPRIP (IntAct/BioGRID) [PMID 26487511, 31527615]; MPV17 (BIND) [PMID 15345050]; MRE11 (IntAct/BioGRID) [PMID 31527615]; MRM1 (IntAct/BioGRID) [PMID 31527615]; MRM3 (IntAct/BioGRID) [PMID 31527615]; MRPL12 (IntAct/BioGRID) [PMID 31527615]; MRPL23 (BIND) [PMID 15808510]; MRPL38 (IntAct/BioGRID) [PMID 31527615]; MRPL47 (IntAct/BioGRID) [PMID 31527615]; MRPL49 (IntAct/BioGRID) [PMID 31527615].
ESR1 interacts with MRPL9 (IntAct/BioGRID) [PMID 31527615]; MRPS14 (IntAct/BioGRID) [PMID 31527615]; MRPS15 (IntAct) [PMID 21182203]; MRPS16 (IntAct/BioGRID) [PMID 31527615]; MRPS17 (IntAct/BioGRID) [PMID 21182203, 31527615]; MRPS18B (IntAct/BioGRID) [PMID 31527615]; MRPS18C (IntAct/BioGRID) [PMID 31527615]; MRPS2 (IntAct/BioGRID) [PMID 21182203, 31527615]; MRPS22 (IntAct/BioGRID) [PMID 21182203, 31527615]; MRPS23 (IntAct/BioGRID) [PMID 31527615]; MRPS27 (IntAct/BioGRID) [PMID 21182203, 31527615]; MRPS31 (IntAct/BioGRID) [PMID 21182203, 31527615]; MRPS34 (IntAct/BioGRID) [PMID 31527615]; MRPS35 (IntAct/BioGRID) [PMID 21182203, 31527615]; MRPS5 (IntAct/BioGRID) [PMID 31527615]; MRPS6 (IntAct) [PMID 21182203]; MRPS7 (IntAct/BioGRID) [PMID 31527615]; MRPS9 (IntAct/BioGRID) [PMID 21182205]; MRTFB (IntAct/BioGRID) [PMID 31527615]; MSH2 (BIND/BioGRID) [PMID 15345050, 15886699]; MSH6 (BIND/IntAct/BioGRID) [PMID 15345050, 31527615]; MSI2 (BioGRID) [PMID 33731348]; MSL1 (IntAct/BioGRID) [PMID 31527615]; MSL2 (IntAct/BioGRID) [PMID 31527615]; MSL3B (IntAct/BioGRID) [PMID 31527615].
ESR1 interacts with MSX2 (BioGRID) [PMID 33731348]; MT-CO2 (IntAct/BioGRID) [PMID 31527615]; MT-ND5 (IntAct/BioGRID) [PMID 31527615]; MT2A (BIND) [PMID 15345050]; MT3 (BIND) [PMID 15345050]; MTA1 (IntAct/BioGRID/HPRD) [PMID 11146623, 12167865, 12639951, 16807247, 31527615]; MTA2 (BioGRID) [PMID 16645043]; MTA3 (IntAct/BioGRID) [PMID 31527615]; MTCH2 (BIND/IntAct/BioGRID/HPRD) [PMID 15604093, 31527615]; MTDH (IntAct/BioGRID) [PMID 21182205, 33731348]; MTFR1 (IntAct/BioGRID) [PMID 31527615]; MTHFD1 (IntAct/BioGRID) [PMID 20348541, 31527615]; MTHFD1L (IntAct/BioGRID) [PMID 31527615]; MTOR (BioGRID) [PMID 26522726]; MTPAP (IntAct/BioGRID) [PMID 31527615]; MTREX (IntAct/BioGRID) [PMID 31527615]; MTRFR (IntAct/BioGRID) [PMID 31527615]; MTUS1 (BIND) [PMID 15808510]; MTX2 (IntAct/BioGRID) [PMID 34591612]; MUC1 (BioGRID) [PMID 16427018]; MVP (BIND/BioGRID/HPRD) [PMID 9628887, 15345050]; MYADM (IntAct/BioGRID) [PMID 31527615]; MYBBP1A (IntAct/BioGRID) [PMID 20348541, 21182205, 33731348]; MYC (BIND/BioGRID) [PMID 15808510, 16455494]; MYEF2 (IntAct/BioGRID) [PMID 31527615].